Canavalia lineata: curated Gene Ontology annotations
Source: UniProt-GOA
Evidence codes: IPI physical interaction; ISS sequence or structural similarity

protein binding (molecular function, GO:0005515)
- P81460 (Concanavalin-A): enables, IPI with UniProtKB:P09884 PMID:2243771; enables, IPI with UniProtKB:P06280 PMID:6313412

nucleus (cellular component, GO:0005634)
- P42511 (Leghemoglobin): located in, ISS
